PTW/PP1 phosphatase complex
Xenopus tropicalis, Gene Ontology annotations

A protein serine/threonine phosphatase complex that contains a catalytic subunit (PPP1CA, PPP1CB or PPP1CC) and the regulatory subunits PPP1R10 (PNUTS), TOX4 and WDR82, and plays a role in the control of chromatin structure and cell cycle progression during the transition from mitosis into interphase.

Identifier: GO:0072357
Parent terms: is a protein phosphatase type 1 complex
Aspect: cellular component
Evidence codes: IBA biological aspect of ancestor; ISS sequence or structural similarity

Genes annotated directly (4):
- ppp1cb (protein phosphatase 1, catalytic subunit, beta isozyme): part of, ISS
- ppp1r10 (protein phosphatase 1 regulatory subunit 10): part of, IBA
- tox4 (TOX high mobility group box family member 4): part of, ISS
- wdr82 (WD repeat domain 82): part of, ISS
